GO term: negative regulation of complement-dependent cytotoxicity
Species: Rattus norvegicus
Database: Gene Ontology annotations
Description: Any process that stops, prevents or reduces the frequency, rate or extent of complement-dependent cytotoxicity.
Identifier: GO:1903660
Synonyms: down regulation of complement-dependent cytotoxicity; down-regulation of complement-dependent cytotoxicity; downregulation of complement-dependent cytotoxicity
Parent terms: is a negative regulation of cell killing; is a regulation of complement-dependent cytotoxicity
Regulates: negatively regulates complement-dependent cytotoxicity
Aspect: biological process
Evidence codes: IEA electronic annotation; IMP mutant phenotype; ISO sequence orthology; ISS sequence or structural similarity

Genes annotated directly (4):
- Cd59b (CD59b molecule): involved in, IMP PMID:28212662; ISS; ISO
- Clu (clusterin): involved in, ISS; ISO
- Hsp90ab1 (heat shock protein 90 alpha family class B member 1): involved in, IMP PMID:16135098
- Il13 (interleukin 13): involved in, IEA; ISO

Genes annotated directly: involved in, ISO (4):
- Cldn5 (claudin 5)
- Il4 (interleukin 4)
- Jak3 (Janus kinase 3)
- Stat6 (signal transducer and activator of transcription 6)
